Transcription factor: ZNF630 (zinc finger protein 630)
Species: Homo sapiens
Database: ChEA3 tissue library, circulatory
Content: genes co-expressed with the factor in samples of this tissue

Co-expressed genes (300):
ZNF781, ZNF852, ZNF846, OR51E1, MTND6P32, TMIGD2, GABRR1, CTD-2218K11.3, UBASH3A, TRAJ47, MTND6P18, KLRF1, RNASE2, RP11-802O23.4, RP11-64C12.7, TRGV1, MTND5P2, KRTAP4-2, RPL21P32, TRBV6-2, MFSD6L, RP11-5P18.1, HLA-DQB2, WDR95P, MEIKIN,
BHLHE22, SEMA5B, MTCO2P19, SIGLEC12, PTTG2, MTND6P15, IL10RA, MTCO1P4, TRAV23DV6, GGTA1P, PRSS2, HK3, SNRPGP20, SLN, ADAM30, TBXT, MTCO2P4, KRT18P46, RPEP5, LRRC63, RP11-163O19.10, AC008834.2, SPACA5, RP11-16E23.4, AC131056.6,
DNASE2B, GRP, RHOQP3, RP11-1217F2.17, OR7A1P, CMA1, MTND6P9, FCAMR, TMEM95, RP11-278L15.3, RP11-12K11.1, RP3-468K18.7, CAMP, RP11-252I14.1, HSPD1P6, CD1D, AC104306.4, TRBV3-2, SPINK1, RP11-96F8.1, RP11-297K7.1, TRBV9, HEATR9, RP11-200A13.1, RP11-471L13.3,
CTD-2060F24.1, LILRA4, C4orf33, PAGE5, CLIC4P1, RP11-665E10.1, DAO, RNASE6, CH17-219N22.1, CYCSP48, RP11-505O17.1, AL356053.1, KIF4CP, CYP7A1, SPTLC1P2, RP11-568J23.7, EGFL6, LAD1, MRPS21P2, RP11-866E20.1, RP11-89K11.1, ZNF90P2, TEX12, GFRA4, TRGJ1,
TRGJ2, N4BP2L1, CRYGA, KAT2B, RAD51B, CCL17, IL4, TRAJ49, RP11-3J10.7, IL19, RP11-49G2.4, RARRES2P3, MRPS10P1, AC072061.2, CYCSP17, CD40LG, FCGR2B, TRMT13, RARRES2P5, RP1-169I5.4, RP11-481K16.2, RPS27P5, SRIP1, SLAMF6, ERO1B,
NINJ2, APOC4-APOC2, SSX4, SSX4B, ECRG4, PPFIA2, GRHL1, CCDC102B, FABP5P12, RCSD1, ASS1P1, C19orf84, SIT1, VNN1, RP11-88E18.1, CENPC, RP11-705C15.2, MMP7, RP11-240G22.1, RP11-1084A12.1, AC018693.5, RPS15AP38, CDC50B, HLA-DMB, RP3-468K18.5,
AC079199.2, IRAG2, ALG13, FAM13C, KAT6B, SERPINB13, SERPINE3, LYST, PGA3, RP11-404F10.6, CREBRF, ANAPC16, CASKP1, KARS1P2, H4C12, TSLP, P2RX7, RP11-417D4.1, POU6F2, SIGLEC1, RP11-383F6.1, RP11-237P21.1, RP11-268I9.1, TPSAB1, RP11-58A11.2,
MRPS36P3, RP11-822E23.5, GUCY1B1, RRN3P1, RP5-892F13.2, MAFB, NPL, CLLU1, UMODL1, CTD-2014N11.1, BPTF, RP11-578C11.2, CLK4, VN2R17P, NDUFB4P4, NTAN1P2, LCORL, CES1P2, RP11-419L20.2, GUSBP3, PTH, SLC22A1, LCP2, DDX59, RP11-65B23.3,
CD200R1, ZNF615, CSF2, RP11-452D12.1, HLA-DPB2, KIF27, PLA2G7, NF1P10, HADHAP1, SF3A3P1, HAAO, BTF3P6, PTPN20CP, NUP62CL, RP11-39E3.4, DNAI2, LRRC37B, SYK, GUCY1A1, RHOH, MT1P3, TMEM255A, ANKRD10, SNRPCP14, GPR34,
MUSTN1, IL6R, MPIG6B, RSL24D1P9, BAZ2B, SLC28A3, ARHGEF6, RP11-333E13.2, RP11-560A7.1, GEM, FAM151B, KIAA1586, MTND2P21, RAP1BP2, PARVG, FHIT, SGK3, CTA-292E10.7, NCAPGP1, KMO, SEPTIN4, JAKMIP1, LPAR6, CD84, MPEG1,
RP11-346E8.1, CCDC175, AC003006.7, RP11-569D9.5, RP11-340I6.5, FCHO2, GNLY, LA16C-17H1.3, TBXAS1, ZNF107, MTCO1P11, CD72, ZNF33A, SIGLEC9, EVI2B, AC008074.1, CD302, TDO2, MS4A4A, CCDC66, SNRPGP14, ATF7IP, ZMYM5, CCR2, ZNF644,
FYB1, AC005077.7, SRGAP3, RP3-378P9.2, C1orf162, PCDHB14, INTS6L, ZFP14, MED28, SETDB2, RNF13, RP4-682E18.1, AKR1D1, ADCYAP1, PIGP, MAF, TNFRSF9, CD33, DCP2, RP11-134E15.2, SCAF11, ANKRD49, PPP4R3B, RLN1, ZBTB44
